Organism: Homo sapiens
Source: miEAA, miRBase Family precursor

microRNAs (2):
- hsa-mir-365b
- hsa-mir-365a

microRNA set: mir-365
